Organism: Drosophila melanogaster
Source: Alliance of Genome Resources curated wild-type expression

Genes expressed here (28):
- ase (asense): (third instar larval stage, RNA in situ) PMID:8491195
- cas (castor): (embryonic stage, transcript expression) PMID:1339340; (embryonic stage, in situ reporter) PMID:1339340
- comm (commissureless): (embryonic stage 10, immunohistochemistry) PMID:8785048; (embryonic stage 10, RNA in situ) PMID:8785048
- eve (even skipped): (embryonic stage 16, northern) PMID:2877745; (embryonic stage 14, northern) PMID:2877745; 3 more
- fzy (fizzy): (embryonic stage 14, immunohistochemistry) PMID:7730407
- gsb-n (gooseberry-neuro): (embryonic stage 10, immunohistochemistry) PMID:8375335
- hb (hunchback): (embryonic stage 9, immunohistochemistry) PMID:20485487
- Hey (Hairy/E(spl)-related with YRPW motif): (embryonic stage 11, immunohistochemistry) PMID:20040486
- HGTX (HGTX): (embryonic stage 12, RNA in situ) PMID:12128210; (embryonic stage 13, RNA in situ) PMID:12128210; 5 more
- hh (hedgehog): (late third instar larval stage, RNA in situ) PMID:23468593
- insc (inscuteable): (embryonic stage 10, immunohistochemistry) PMID:8626022; (embryonic stage 10, in situ reporter) PMID:8626022; 1 more
- Kr (Kruppel): (embryonic stage 9, immunohistochemistry) PMID:20485487
- mira (miranda): (third instar larval stage, western) PMID:12000142; (third instar larval stage, immunohistochemistry) PMID:27510975
- nab (nab): (larval stage, immunohistochemistry) PMID:18948419
- nerfin-1 (nervous fingers 1): (embryonic stage 12, RNA in situ) PMID:11025227; (embryonic stage 11, RNA in situ) PMID:11025227; 7 more
- nub (nubbin): (embryonic stage, in situ reporter); (embryonic stage 9, immunohistochemistry) PMID:20485487; 3 more
- p120ctn (p120 catenin): (larval stage, immunohistochemistry) PMID:12551951
- Pfdn2 (Prefoldin 2): (larval stage, immunohistochemistry) PMID:27025979
- pnt (pointed): (embryonic stage 17, in situ reporter) PMID:29158446; (embryonic stage 15, in situ reporter) PMID:29158446; 1 more
- Poxn (Pox neuro): (embryonic stage 12, immunohistochemistry) PMID:1348214
- pros (prospero): (third instar larval stage, in situ reporter) PMID:12210097; (embryonic stage, immunohistochemistry) PMID:1720353; 2 more
- run (runt): (embryonic stage, immunohistochemistry) PMID:1811938
- scrt (scratch): (embryonic stage, northern) PMID:7557390
- slou (slouch): (embryonic stage, immunohistochemistry) PMID:1980118
- sna (snail): (embryonic stage 13, RNA in situ) PMID:8119127
- tll (tailless): (larval stage, immunohistochemistry) PMID:19084514; (embryonic stage, immunohistochemistry) PMID:19084514
- yemG9.5 (yema gene 9.5): (embryonic stage 15, RNA in situ) PMID:1699639; (embryonic stage 16, RNA in situ) PMID:1699639; 4 more
- Zif (Zinc-finger protein): (third instar larval stage, immunohistochemistry) PMID:21074726

Further genes annotated to more specific terms (41):
ato ball BEAF-32 brat CG11164 CG12708 CG13912 CG15141 chk CycA CycE dan Delta esg ftz gkt Hmu Hsp27 Ipo9 jumu klu l(1)sc mars Mcm3 mir-124
NetB neur Nhe2 numb Oli orb2 pdm2 pita Ptx1 Sf3b2 Slbp spdo stau tap Traf4 Wnt4

Structure: ganglion mother cell
Daughter cell formed through asymmetric division of a neuroblast, typically generating two postmitotic neurons.
Identifier: FBbt:00005149
Parent terms: is a somatic precursor cell
Child terms with annotated genes: embryonic ganglion mother cell (45); ganglion mother cell GMC1-1a (2); ganglion mother cell GMC4-2a (7); ganglion mother cell GMC4-2b (1)
